# Insulin Signaling

Organism: Homo sapiens
Source: Enrichr library Elsevier Pathway Collection
Set type: genes taking part in a curated pathway
Resource: http://www.transgene.ru/disease-pathways/

Genes (54):
MAP2K2, TBC1D4, CRTC2, GSK3B, MYC, ACLY, MAPK3, LIPE, SH2B2, CREB1, RHEB, EIF4EBP1, PRKCH, SIK2, ATG13, TSC2, SLC2A4, CREBBP, NR1H3, INSR, INS, IGF1R, SREBF1, GYS2, PDE3B,
RPS6, AKT1, KRAS, MAPK1, MAP2K1, ACACB, LDLR, FOXO1, CBL, IRS2, SLC2A2, PDPK1, SOS1, FASN, SLC2A1, BAD, MTOR, ULK1, RPS6KB1, EIF4E, ELK1, RAF1, IRS1, SHC1, FLOT1,
GRB2, RHOQ, FOXO3, TRIP10
